Organism: Homo sapiens
Source: miEAA, miRBase Seed family mature

microRNAs (1):
hsa-miR-550b-3p

microRNA set: CUUACUC
